Avahi occidentalis: curated Gene Ontology annotations
Source: UniProt-GOA
Evidence codes: ISS sequence or structural similarity

mitochondrial inner membrane (cellular component, GO:0005743)
- MT-CYB (Cytochrome b): located in, ISS
- MT-ND4L (NADH-ubiquinone oxidoreductase chain 4L): located in, ISS

respiratory chain complex I (cellular component, GO:0045271)
- MT-ND4L: part of, ISS

NADH dehydrogenase (ubiquinone) activity (molecular function, GO:0008137)
- MT-ND4L: enables, ISS
